# gga-miR-223

Organism: Gallus gallus
Source: miRDB v6.0
Method: targets predicted by MirTarget, scored from 50 to 100; a score above 80 is most likely real

Predicted targets, score 80 to 90 (65):
S1PR3, CDK1, MTARC1, SERAC1, RNF34, B3GAT2, HMCN1, WIPI2, P2RY8, FOXO3, COPS2, LARGE1, ACO1, RORB, TNFAIP1, NUP50, LRRTM1, GRK3, CTSZ, RPS6KB1, GTF3C6, LOC427775, OARD1, SYBU, MAP1LC3B,
RASA1, FAM133B, SYNRG, STIM2, GPR162, UBXN7, RAB8B, NFATC2, ADCK2, MBNL1, STK39, PLEKHD1, SP3, HLF, SIAH1, ELFN2, DBNDD2, SLC38A11, ZBTB43, BET1L, ANTXRL, DPM1, ADGRB3, RIPK4, TSHZ3,
SFRP4, TRABD2B, OSBPL3, ELK4, SLC18B1, ASXL3, RHOH, SERINC5, ABI1, TAAR2, ZNF106, RAB9A, SLC37A3, STK17B, ATP1B1

Predicted targets, score 90 to 100 (30):
- ACVR2A (activin A receptor type 2A)
- AGO3 (argonaute 3, RISC catalytic component)
- AKAP12 (A-kinase anchoring protein 12)
- AP3M1 (adaptor related protein complex 3 mu 1 subunit)
- DENND5B (DENN domain containing 5B)
- EFCC1 (EF-hand and coiled-coil domain containing 1)
- FBXO8 (F-box protein 8)
- FBXW7 (F-box and WD repeat domain containing 7)
- FGA (fibrinogen alpha chain)
- GLRX5 (glutaredoxin 5)
- GPR155 (G protein-coupled receptor 155)
- HMGCR (3-hydroxy-3-methylglutaryl-CoA reductase)
- HSP90B1 (heat shock protein 90 beta family member 1)
- IFT80 (intraflagellar transport 80)
- KIF3B (kinesin family member 3B)
- LMO2 (LIM domain only 2)
- MBNL2 (muscleblind like splicing regulator 2)
- MYBL1 (MYB proto-oncogene like 1)
- NAA50 (N(alpha)-acetyltransferase 50, NatE catalytic subunit)
- NF1 (neurofibromin 1)
- NFIB (nuclear factor I B)
- PDS5B (PDS5 cohesin associated factor B)
- PTBP2 (polypyrimidine tract binding protein 2)
- RALA (RAS like proto-oncogene A)
- RRAS (related RAS viral (r-ras) oncogene homolog)
- SRM (spermidine synthase)
- TMEM184C (transmembrane protein 184C)
- UBE2W (ubiquitin conjugating enzyme E2 W (putative))
- WWTR1 (WW domain containing transcription regulator 1)
- ZBTB46 (zinc finger and BTB domain containing 46)

Transcript models since retired from RefSeq, score 80 or more (74):
- XM_004935624
- XM_004937316
- XM_004938484
- XM_004938485
- XM_004938487
- XM_004938491
- XM_004938492
- XM_004941185
- XM_004942771
- XM_004943515
- XM_004945922
- XM_004945923
- XM_015274382
- XM_015274385
- XM_015274392
- XM_015274396
- XM_015274401
- XM_015274407
- XM_015274411
- XM_015274425
- XM_015274431
- XM_015274436
- XM_015274440
- XM_015274443
- XM_015275281
- XM_015275494
- XM_015277123
- XM_015277124
- XM_015277235
- XM_015278958
- XM_015279761
- XM_015280077
- XM_015280079
- XM_015280081
- XM_015280082
- XM_015280086
- XM_015281831
- XM_015281832
- XM_015281833
- XM_015281836
- XM_015281838
- XM_015282737
- XM_015282785
- XM_015284510
- XM_015284511
- XM_015284730
- XM_015285532
- XM_015285709
- XM_015286389
- XM_015286755
- XM_015287068
- XM_015287073
- XM_015287106
- XM_015287107
- XM_015287588
- XM_015288333
- XM_015288338
- XM_015288343
- XM_015288813
- XM_015289598
- XM_015289692
- XM_015290737
- XM_015290738
- XM_015291767
- XM_015291768
- XM_015291769
- XM_015291770
- XM_015294532
- XM_015294536
- XM_015294568
- XM_015294569
- XM_415449
- XM_416886
- XM_421181
